sulfation
Caenorhabditis elegans, Gene Ontology annotations

The addition of a sulfate group to a molecule.

Identifier: GO:0051923
Synonyms: sulfonation; sulfur addition; sulphation; sulphur addition
Parent terms: is a sulfur compound metabolic process
Aspect: biological process
Evidence codes: IBA biological aspect of ancestor

Genes annotated directly (1):
- ssu-1 (Sulfotransferase ssu-1): involved in, IBA
